Signature: Leukemia_Boag07_100genes_pre-BALLvCD19_DN
Species: Homo sapiens
Database: GeneSigDB
Description: Supplementary Table S3b The top 200 probe sets differentially expressed in pre-B ALL  compared to CD19+IgM- cells. Genes down-regulated in pre-B ALL  ** The absolute fold-change in expression between the pre-B ALL and CD19+IgM- specimens
Tissue: Leukemia
Study organism: Human
Platform: affy_U133A
Source paper: PMID 17760805, SuppTableS3b1

Genes (91):
LAMA4, TGFB1, SARDH, CLU, ZNF614, IL6R, ZIC4, ZNF235, GJA5, PITPNM1, TXK, EDA, SLC7A8, RGS10, PDLIM5, CASP5, FCGR3B, OR2H2, S100A7, BMP7, KCNH6, IMPG2, STAM2, PENK, ABCB11,
DGCR5, LAMP1, KCNJ5, FBXO21, SNORA70, MAST2, PAPSS2, SOCS3, GPD1, HTR7, LCAT, GATA4, RP11-451M19.3, IL27RA, ICMT, CD68, ACACB, PAGE4, EEF1DP5, FOXH1, MOBP, VWA5A, CTAG2, RNU1-1, APLP2,
HNF4A, MYCN, IGLJ3, CXCR5, TNFRSF25, STEAP4, TNFRSF10C, TRIM3, TPD52L1, GC, THBS1, AL662899.1, C1orf116, GLP1R, KYNU, IGLV4-60, NTF3, TLE2, SPIDR, FLT3LG, ZC2HC1A, AZGP1, POU5F1P3, CCR6, ELSPBP1,
SRPK2, PADI4, APC2, HP, DRC3, RAB40A, MEFV, TNNT2, CCDC170, C3AR1, GNAT1, RBMY2DP, KAT6A, GIPR, FABP3, CAPZB
